SREBF1 (sterol regulatory element binding transcription factor 1)
Homo sapiens, ChEA3 tissue library, lung

Content: genes co-expressed with the factor in samples of this tissue

Co-expressed genes (300):
CU104787.1, COX7B2, NXF2, RAI1, PAGE5, PCDHA3, BAGE5, RP11-341D18.5, RP11-754I20.1, CTBP2P1, MAEL, ZNF733P, FASN, OR8A1, HOMER2P1, IGHVIII-38-1, GGT4P, AC027612.4, RP11-715L17.1, CACNA1H, RP11-167P23.4, FOXRED2, AC018696.1, PCDHA2, PCDHB6,
GGT8P, RP11-21I4.3, AF186192.5, CNN2P2, GTF2IP6, RP11-589M2.1, GAGE13, PANX3, MAN1B1, RNF17, MOCS1P1, CCNB3, FOXR2, HTR2C, NELFB, ABCA2, MTA1, PPFIA3, ATP8B3, RP11-1E11.1, DUSP5P1, CSNK1D, FMR1NB, GOLM1, PTPA,
LTBP3, INF2, MEIOB, PYCR1, ANAPC2, SHBG, CCAR2, MBTPS1, ENTPD6, SREBF2, CRABP2, DSCR8, CSAG1, RPL7A, SNX18P23, EIF4A1P12, CPSF1, AC007325.4, AC005077.14, RPL12, SYCE1, TMEM129, RAC1P9, RTP2, OR8Q1P,
AARS1, FOXK2, LAMA5, MAGEA8, SLC25A15P4, RP11-19P22.10, NXF2B, LRP5, UBQLN4, RP11-88I21.1, GPR107, NKX3-2, ASPNAT, TRAF7, CSH2, NIBAN2, AC126544.4, TACC3, CBX8, SCRIB, MAGEA12, ENTR1, ADAM15, PRMT5, FTCD,
GANAB, DYNC2I2, PCDHB17P, RP11-1281K21.3, C8orf33, SEMA4B, RP11-344E13.1, MGAT5B, SLC16A3, IFITM10, REPIN1, AACSP1, RHPN1, SEC16A, MAGEA2, ZNF512B, DHX15, WDR45B, CTBP1, TPCN1, PRKCA, HDGF, GCGR, HNRNPDLP4, PPP1R26,
ADGRA3, ZNF734P, GRIN1, SAPCD2, IGHV7-40, DHRS2, ACTG1, RCC2, TPT1P13, UBE2O, AC009237.2, PCDHGA2, TAL2, DHX40, MED22, MAGEA3, FAAP100, GLI4, LLNLF-191C12.1, ZFP41, CBX6, IGHVII-46-1, SNX18P24, LMTK3, RP11-295K3.1,
RNF212, RP11-271K11.1, GOLGA6L11P, XPO7, IGHVII-43-1D, EVPL, PRRC2B, ZNF768, RP11-263F14.3, PPP1R16A, IGHVIII-44, ECI1, SNAPC4, ZFTRAF1, PCNX3, PCDHB15, AC009237.11, TCAM1P, RAC3, FGFRL1, NUP188, HSF1, CSAG2, EEF1G, SNRNP200,
OR6L1P, NKX1-2, TSSK5P, RP11-72M10.4, EEF1A2, RABL6, RP11-20I20.1, NIPSNAP1, PKM, PHF19, GBA3, BMP1, OR56A1, PCDHA1, SYT1, RP13-254B10.1, PABPN1, GIT1, PGAM1P7, XXBAC-BPG248L24.10, BCL9L, RPL8, RP11-435I10.3, KHNYN, NOB1,
ANKS6, TUFMP1, BCAN, DDX54, RP11-288C17.1, LRSAM1, TMEM250, CA11, GOLGA6L16P, DDOST, ZBTB7B, TRIM47, AP2B1, DVL1, HNRNPL, NSMF, GTF2IP8, STRA6, SMC1B, PLCB3, RP11-78F17.3, APEX1, LRRC8A, QSOX2, CIZ1,
SYMPK, MT-CO3, SMAD3, SF3B2, GRIN2D, HTT, MAGEA6, PCGF2, GAGE1, OR56A3, ACIN1, PACSIN2, SCD, TMEM94, SLC34A3, MST1R, SHB, GALNT7, SYNGR3, NOP9, FTLP12, VN2R19P, FBXL19, ITGA3, SOX12,
TELO2, OR2AF1P, OR1F1, USP19, MTSS2, PCDHGA11, TRAF4, ARL14EPL, IQSEC2, WDR5, USP24P1, ENO1, MTCO2P32, AGRN, SUPT16H, SH3GLB2, RAD23B, PSMD5, RNF40, RARG, IER5L, PCDHA7, FIBCD1, SBF1, KDM5C,
STAG3, NGEF, CYP2C60P, EPHA2, ARHGAP39, SPMIP9, STRN4, P4HB, DUS1L, EPB41L4B, EFNB3, SLC29A2, OR2H1, BP-2171C21.5, EHBP1L1, CNTNAP4, ASPDH, FBXO41, SRP68, LETM1P2, NLE1, ZNF598, FAM120A, COG4, AL589743.1
